TCF4 22108803 ChIP-Seq LS180 Human
Homo sapiens, Enrichr library ChEA 2022

Study: PMID:22108803
Set type: target genes near binding peaks of a transcription factor in ChIP experiments
Resource: https://maayanlab.cloud/chea3/

Genes (1579):
RARRES1, TTC17, TAS2R16, MFF, COL13A1, TMEM200C, MYOCD, VCAN, PHYHD1, VTI1B, ADD3, IRX3, PGRMC2, SPRED1, HIVEP2, ITGB5, PTOV1, MRPS10, CADPS, LGALS3BP, AATF, ENOX1, NCLN, PRKAG3, POSTN,
OR8S1, MCF2L2, DOK5, NOS1, MAST4, PLXNA1, SLC5A10, OTUD7A, ANKS1B, SGPP2, ABCA8, CNGA3, PPP3CC, ABCB4, CEBPD, RPL27A, SOX9, HAX1, ZDHHC22, OR2Y1, POLD4, FAM110C, PPP4R1, PADI6, CHN2,
CACNA1S, UNC5B, HRNR, BSN, GCNT2, CYP3A43, WNT4, TBCK, FRMD4B, RFX6, ATF7IP2, TIAM1, RP2, ACSL6, SMYD2, ZFYVE16, LYST, GIMAP2, OR2AG2, SERGEF, ITGB4, PMP22, SPC24, TTC14, SCAI,
CLCNKA, PSMA1, CD247, URB2, SKIL, PDE7A, CST9L, CPLX2, KCNJ12, CLEC2L, HPSE, GALNT13, TPRG1, SPDYE1, PRUNE2, JMJD1C, LHFPL2, DCAF12L2, KCNJ5, SUSD4, EIF4EBP1, SCGB1C1, DAZL, SYNRG, MBOAT2,
CTNND1, GLUL, CLEC11A, HRK, GRIA1, RSPO4, FCRL6, BBS10, ARHGEF16, ALOX5AP, ID4, OR4D9, FRG2C, RSRC1, ANO3, SLC35F3, CREM, BFSP2, BCOR, TAC1, HABP2, MRPS30, SRD5A3, PACSIN2, PKDCC,
VCAM1, HSD11B2, MAML3, SYCE1L, PPIL2, NLRP11, HCRTR2, TTC8, SP3, FLT3LG, HOXA1, AQP11, SEMA3F, UGT2B10, AGXT2, TMEM202, TTC7A, GDA, ETV5, FOLH1, CADM2, SDCBP2, ECHDC3, CLEC10A, NCR1,
LRRN4, TOB2, GNB1L, CCDC14, CYP27C1, RAB11A, CYP11B1, ST8SIA5, TP53TG3, RFT1, KIF26A, NDUFV1, MARVELD2, TRIM33, DACH1, RHOU, UBE2R2, CHL1, NOD1, RRN3, SLC25A32, DAB2, GARNL3, PCDH11X, USP6NL,
GLYAT, MLYCD, OR51A4, PSMG1, ADPGK, TNRC6A, MRC2, MMP28, HSPA4L, CDC42BPB, STYXL1, TGOLN2, MON2, SAMD5, CACNG3, ZNF804A, MOCOS, GK2, ARL1, GOT2, RGS11, FCGR1A, USP18, ZFP42, MANBA,
VWA5B1, ZNF705D, PLBD1, IPMK, GNE, SMAD3, PTGIS, SAXO6, MUC6, PANX1, TGM5, ERI1, PDLIM5, FAM3C, RIMS4, INTU, LYVE1, CALCRL, NFIX, ZNF470, SHISA2, VIT, IPO8, FSHB, OSTC,
ACOXL, MRPL3, CYLD, ZNF136, UNC13C, BTN3A1, SHQ1, CSPG5, LTV1, RET, DHX9, WIF1, SEMA3E, KRT12, STARD4, PLEKHA5, EGR2, BTN3A3, NUDT5, ANKRD33B, CGNL1, GLG1, PRMT3, OPTC, FOXQ1,
RPL36, ADAM18, ERCC4, ATG4B, ASZ1, ANKRD30A, ARHGEF35, TEAD1, MYBL2, RD3, TPH1, STK38L, DSC3, MMP16, PRKCE, STX18, SYTL3, FHDC1, ASF1B, ACOT11, TBX5, OR1Q1, PLA2G4D, NKAIN1, ATRX,
BCL2L11, KIAA0319L, PTPN2, SLC17A3, KHDRBS1, CAMK1G, CAMK2D, KEAP1, CDON, ENC1, OXER1, HS6ST2, RNF144B, CPPED1, ZMYM5, OR4D6, MRPS18C, ELL, ASXL2, ZNF703, CAV2, CLNS1A, RPS6KA2, GUCY2C, EXOC6,
CDKAL1, GNB4, RNASEH2B, PCTP, CRLF2, CLNK, SAV1, PARD3B, POU2F1, GRIK2, ZNF675, CNTN6, IL21, HTR6, PRDM15, ERLIN2, CTXN3, PPP1R3A, GPR6, SATB1, UGP2, VDAC2, FAM3D, HAT1, PKD2L1,
SCYL3, ALOX12, ZNF462, SCN8A, ZCCHC8, RAB3IL1, TMEM100, GPR18, MEOX2, CNIH3, CYSLTR2, RFC3, CABP7, PRRC1, FUT9, SLC46A3, ITM2B, TTC21A, ALKBH4, PEX2, FGFRL1, ZNF831, SPIC, CEBPZ, OR51F1,
ZNF280D, EGLN3, GABRA3, DICER1, ACSL5, HSPB7, SCGN, CHRNB4, PPARG, MYB, DNAJB12, HPSE2, TIAM2, SLC31A2, TBCC, PLEKHG4, SPP1, PDGFC, FAF1, KERA, ADAM32, ELFN1, MDM4, SLITRK5, GRHL2,
KIR3DL2, DLX3, MOCS2, DNMBP, GALNTL5, PRRX1, CDKN1A, LTBP4, ZNF611, BRF2, FAM20C, RECK, FBXO28, FZD3, PRKCQ, MAGEF1, RPTOR, SBK1, CITED2, KCNJ13, ATF7IP, MAOA, PKP2, GLUD2, HIPK3,
CDS1, HSPA1B, NUAK1, GRID2, PLCG2, GABRQ, DOCK10, HDAC8, ST3GAL1, TMEM39B, SUPT3H, VWCE, RCAN1, ST14, TBC1D19, BMP2K, DACT3, MYEOV, GRHL3, DUSP4, CCNL1, NACC2, MTHFD2L, TMEM45B, AKR1E2,
CACNG1, ARHGEF6, PPP1R1C, AHR, PROK2, SAMSN1, BEST3, POLR3GL, MYO3B, C1GALT1, MEIS1, ZNF599, CACNB2, ZNF716, CHSY3, DTNBP1, AGR3, ESRRB, RPSA2, LMX1B, MIPOL1, PTPN13, KLF6, FCHO1, ITGA9,
SHOX, PSD3, SPANXA1, CPNE5, PPFIBP1, KCNIP1, AKR1C3, AADAC, C1QA, SULT1C2, MED10, CBX4, PRDM2, ALK, ZNF717, BRMS1L, CCBE1, MPHOSPH9, NAV3, NPAS3, PKP4, PRSS54, SPAG16, ANKRA2, UBE2NL,
VAPB, IQCH, VWA5A, TANC2, POM121L2, SNN, KCNU1, TPRKB, MYO7A, TCF7L2, NXPH1, BTG1, TMEM214, SYNE2, SLFN12, SLC35B4, CST3, NPAS2, TBCEL, SV2B, TMTC4, PIGF, CXXC5, KBTBD8, CHRM3,
FAM184A, LIX1L, PRLR, HJURP, GDNF, PGLYRP4, ADIPOR2, TOR1AIP2, LEF1, IRF4, FOXA3, HHLA1, SLC5A8, RAB2A, MED9, AGPAT3, CAV1, PIK3CB, HLF, DGCR6L, NSL1, MIER1, RAP2B, HERPUD2, IFRD1,
PNPLA8, EPB41L4B, DCAF4L2, DDX31, SYT5, EOMES, RASSF10, HIBCH, PNPLA6, SVEP1, TBC1D3H, ADIPOR1, GLYATL1, UGT2B15, MYRIP, SRP14, MAN2B1, RPL39L, CD36, ST8SIA1, GRID1, ASXL3, RIMBP3, E2F6, NEUROD6,
MGAT5B, PCP4, NR5A1, RBM26, CAPN3, DERA, BPY2C, OR4M1, PARP8, MAPKAP1, SLCO1C1, GTF3C3, MGST1, ANTXR1, NTS, CBLB, KCNJ6, TARP, EDN2, TCF12, LRRC18, CLDN18, KL, GNG4, ZNF83,
KCNK18, PBX1, ANKRD30B, XYLT2, SNED1, MYC, FTHL17, TBL1X, DEFB115, CYP4F22, PARP14, RNF113A, OR2V2, NDUFV2, ARHGAP24, TAS2R39, TMTC3, MSN, ARHGAP32, INPP4B, ITM2C, ERG, SP110, ZNF627, HMGB4,
AGT, CYP20A1, LSM3, CARHSP1, PTTG2, SPATA12, ZBED5, ABCA4, ETV6, SPAG17, GALNT12, MCF2L, APAF1, OR5A1, FXR1, SCOC, VAX2, CROCC, TACR1, SLC2A4RG, GUCA2B, TCIRG1, CAPZB, TAF1B, MC2R,
LRIG1, OR4A47, GPR65, CTNND2, ARSJ, BMPER, NFIB, IRAK3, SLC34A2, KIR2DL1, BHLHE40, ZCCHC7, NIN, CALML5, GTPBP10, AP1B1, SLITRK3, MYOF, TLR5, KCNQ1, SLC39A14, STK3, PROX2, KLK8, MCRS1,
WNT2, TKTL2, MAGEA11, UQCRB, ZNF91, SYCE1, JRKL, LPAR1, DGKG, FRMD3, CTSB, TRPC6, KIAA0586, TMCO5A, OLFM1, SH3BP5, KRTAP5-10, IGHMBP2, CD1D, TRPM3, SMC2, POU5F2, SLC38A1, KCNJ1, ZZZ3,
ZNF808, FSHR, LIN7B, TSC22D2, MNX1, COX6C, GLE1, DNAH9, RYR2, KITLG, DAPP1, RAB4A, RC3H1, GNAI3, KIF26B, TSHZ2, RGS2, ITGA2, TBXAS1, CASQ2, GPBP1, GREM1, SLFN11, MTA3, GRIK1,
OR2K2, KCNG1, USP54, COX7B2, ARX, SIX2, CDNF, THSD7A, KLRC1, LRTM2, GJA5, NGF, NHS, OPN5, TTPA, DSP, DEPDC1B, GLP1R, SEMA3A, ATP6V1G3, FOXO3B, KLHL29, TMPRSS11B, GPRIN3, SEMA3D,
GRM5, CREB5, MAPK1, EGR3, PAPPA2, SLC7A11, NPVF, CDH9, SH2B2, ARID1B, ZNF677, PDZD8, ARL4A, POFUT3, EDN1, ISL1, ATRNL1, ZPLD1, GRAP, BCL2A1, SERPINB7, VPS45, KANK1, THSD4, RBBP6,
RIPPLY1, PEPD, CDKN3, GOLGA7B, KDM3A, SEZ6L, TMEM72, EHF, GMPS, DIAPH3, KCNIP2, CFDP1, TMEM184C, RCOR2, IL34, EEPD1, ZBED2, IRX2, STH, MANF, FERMT2, MTMR10, ZNF212, ANKIB1, FBLN2,
DDX21, PRKCSH, RCOR1, GAS2L3, VAPA, ATP10B, CCDC160, STAU2, NXF2B, EYA4, SNCG, ZCCHC12, TMEM132D, ATP2B4, FGG, PPIAL4A, CRP, POU3F1, MREG, KIAA1586, HOXA4, TNFAIP2, ZBBX, PNKD, OLAH,
GPSM2, SIPA1L2, DBI, KCNJ2, CD44, PDE1C, TNFSF4, MAPK10, PRPS1, SLC45A4, CENPL, DLX1, CBLN1, CRYZ, EDEM1, FBXO47, FLNB, IRF2BP2, PON1, ZNF618, DUSP14, UXS1, ANO8, VWA5B2, SPINK14,
LARP4, BANF2, CNTNAP4, ATP8A2, TIE1, EDN3, SERINC5, MATN1, TRIT1, NMS, GLRA3, EPHA8, AKAP7, PBOV1, DDHD1, APIP, SP100, PPFIBP2, AKR1D1, DNM1, OR9Q1, LARS2, RBM7, ADCY10, TEX10,
FAM90A7, EIF2S1, CYP4F12, LYSMD4, MAP1LC3B2, PAX8, FAM86B2, MMD, BST1, BANP, MRM1, PPP2R2B, SPDYE4, SLC25A36, SULT1C4, SHPRH, SLC1A4, BTBD2, ULK4, EIF3E, GOLIM4, ATG5, FGFBP1, ASPNAT, SACK1H,
ZRANB3, SHC4, YTHDC1, MC4R, CDKN2B, NBPF1, NEK11, VDAC3, NDST2, DMBX1, PLD5, DNAH6, ACTR3B, GALNT7, PTCH2, WRNIP1, XKR3, ZNF706, ARHGAP36, PDZRN3, TRMT11, INSIG2, ABCG1, SST, KIF5B,
TNFAIP3, KCNN2, SLC37A3, DNER, CCNO, MSX1, TRAT1, DRC10, MLXIPL, LRRC1, SLC9A8, MAGOH, GNAQ, F2RL1, TFAP2C, FAR2, ZNF704, PACRG, DYRK4, RND3, GCH1, LIMS1, CA2, LIMS2, MRPL44,
JAKMIP2, PDGFD, TGIF1, SEC23A, LCA5, DDX47, PTPRF, LMOD1, AFG2A, CERCAM, KCNMB2, MYADM, ITPKB, SLC28A3, FAM133B, KRTAP5-11, DTL, GORASP1, CCDC110, DISP1, SOX12, ELAVL2, GPR84, VPS53, BAIAP2L2,
SUCLG1, MYH8, ARHGAP21, TAF1C, KCNJ16, MAGIX, PLEKHF2, KLF5, OTOP1, ETS1, ZNF577, ATG16L2, LEAP2, TRPC7, TSSK6, GNS, RPL22L1, HCCS, ALS2, RRBP1, PLCB4, GSTA2, ACAP2, POU3F4, PIRT,
PDGFA, USP38, HDGFL1, CCDC149, EDDM3A, MEP1A, CLCN4, ACHE, FZD10, HSPG2, MSI2, NOSTRIN, TSLIG3A, SH2D4A, LRFN2, GAA, HEXB, CSRNP3, ERICH1, FAM90A8, BCL9, OSBP2, YTHDF3, MYSM1, MUSK,
LGALS14, BMP4, KCNC1, VTI1A, UBP1, EFNA5, AIP, NOAZFP, LSM6, FCN2, CWC15, AOAH, DDX59, SHANK2, TNS3, PCOLCE2, MOSPD2, BTC, HTR4, C1QTNF3, CMC1, HMGN5, SRGN, STT3B, RAB11FIP5,
MAF, AP1S3, FAM9B, PLEKHG1, HIVEP1, SHB, VCX, RABAC1, LRIG2, ST6GAL2, CLDN23, ADAR, GPR101, GLDC, ZBTB10, PLEKHM2, PPP2R3A, OSBP, LPGAT1, BARHL1, LARP1, FHOD3, TNRC18, CRIPTO, TXNL1,
SHROOM4, PGM2, TNFSF13B, BLM, GLI2, DNAH14, PRKAB2, PRDX5, INSR, SLC6A9, HERC1, SYT14, INS, KRT80, WDFY3, ZNF579, ALG14, PAQR3, RGS8, SLC39A11, EML2, BMP10, FDX1, CDH18, TRPM8,
LINGO1, FOXI2, KIF11, GPR50, TPPP, OR6K6, STK32B, SERPINB8, TMPRSS15, ABCC2, TM4SF5, TTC23L, KCNIP4, ACTR2, RASSF8, EDEM3, TANK, SCRN1, PM20D1, GLCE, YWHAB, RASSF6, RREB1, RUMY4, SLC46A2,
TINAG, HMGA2, MRPS35, KRT222, PTPRO, ARTN, ARHGEF7, DIS3, CETN3, SACK1G, SMYD5, CBL, HS3ST4, TUSC1, XYLT1, ZNF607, IL33, ZNF507, RAB24, DIP2B, MID1, DHX35, ERGIC2, RGMB, SCD5,
ADAMTS9, RNF7, TSPAN14, ALDH1L1, NAMPT, USP14, SDCCAG8, GLT1D1, EML4, ZNHIT3, VGLL4, SLC47A2, PDCD2, GRAMD1B, WASF3, OPA3, VAT1L, OR10W1, PERP, TRPM5, ZFYVE26, SYNPR, RBM19, CTSD, SEMA4D,
FOXD4L3, CALM2, SOX4, BID, RBM27, FAM181B, XDH, OR6K2, FEZF2, TBC1D3F, SORCS1, DEFB136, MAGEA4, SH3PXD2A, PPP2R2C, LIX1, ADAMTS19, HAS2, DSN1, SSR3, NPM1, TMEM135, IPO5, ATOH1, HAS3,
BRI3, PPP3CA, RANBP2, RASA1, HIP1, ZIC5, SRGAP1, EDA, CHCHD5, CRK, ERC1, DLST, NCKAP5, ABCA6, CCDC90B, GRIN2B, OXR1, ACTR3, IGLON5, MYOM1, BMPR2, LBR, LRRC3B, CLYBL, LOXHD1,
VRK1, FAM177B, DDHD2, MYO10, RAP2A, SCN7A, SGCG, PHF20, TEX14, TRIM26, RPS6KB2, SASH1, CYP4Z1, DNAH7, UGT3A2, CHAC2, GMCL1, ALX1, ROCK2, PKD1L2, METAP1, TMEM33, SCHIP1, ARHGEF18, SBNO2,
NPY2R, TMED7-TICAM2, ELOVL6, SLC38A8, RAB1A, MAP2, SPTLC3, LBX1, APBB1IP, FMNL2, POT1, PRDM1, SLITRK1, COL5A1, PAGE1, HSFX2, FAM81B, SP2, MTHFD1, KIF4B, TMEM108, IDO2, WSCD2, NIPBL, THEM4,
MBL2, MUC15, IDS, ERCC6, CNTNAP2, TES, FEN1, PRKG2, CRIP2, FMNL1, MEIS2, ADAD2, CUX2, HAO1, PDK1, EDA2R, CAPN9, UPP1, MAP3K9, TSKU, NFKB1, TMED4, NFATC2, OR6N2, CYP2J2,
U2AF2, COX7A2L, GPC3, ZNF57, PLCB1, DLX2, MPL, SHH, DNASE1L3, UTRN, KLF3, ZNF440, CWC27, VHL, LYRM2, COG6, ME1, GPX3, NR3C1, NCOA2, COPG2, TNFRSF11B, MNDA, PAPSS1, PLS3,
IL20RA, GEMIN8, KLF4, TXNDC5, ENKUR, AZIN1, SLC25A30, WDR1, STK39, SGK1, MAD2L1, TRAFD1, SLC6A20, STK33, LONRF1, ROBO2, DPY19L2, POU5F1B, MFAP3, DNAJC1, CTNNA1, SNCAIP, CACNA1E, CLIC4, ACSS3,
GAS7, CYFIP1, CRTAC1, ARL4C, FREM2, FGF7, GEMIN7, RERE, HOXA2, ADAMTS14, NCOA5, MUSTN1, TMEM109, ANXA5, ACOT7, PHTF2, GPR156, SIGLEC15, TH, CYBA, SPANXN4, PLCH1, CDH10, PAPLN, MLPH,
DAZ3, NUDT4, KIR2DL4, PTCH1, DNAJB4, RETSAT, MCM5, ATP1A3, SNTN, WDR44, GIMAP7, DNAJC15, CEP72, OR4E2, PAX9, NXPH4, RABEP1, ZNF160, SLAMF6, SMPDL3A, SWAP70, ST6GAL1, GALNTL6, FOXL1, CCDC60,
TMEM123, LAMB4, DUSP16, PARM1, QPCT, FGGY, ORM2, SMARCE1, LIFR, PLB1, POM121L12, SBF2, PCDH1, ZFP36L2, IL1R2, NDUFB9, ZFP3, STX4, FAM76B, DYRK2, LCORL, TGFBR2, C2CD3, FAM185A, TIPRL,
NOMO3, ATP8A1, STK24, CLDN14, ZMAT3, VWF, TMEM45A, RPL37A, CLIC5, PSMB1, UCHL1, OR4F21, UQCR11, SLC25A28, SH2D6, ZNF527, MAP3K14, FOXD2, KDM5B, TMEFF2, TRPM1, CYP26B1, SNX33, WDR18, PREX2,
PPME1, KDM1B, FBXO32, TM9SF3, UNC80, ACVR1, GRAPL, DHCR7, SERBP1, DENND5B, INTS2, FAM135B, AFAP1, FRS2, KNCN, MANSC1, DSC1, GNA13, RAD51AP2, CCNG2, LMF1, NR3C2, PABPC4L, ALDH8A1, ALDH3B2,
ZIC3, LY6H, SLITRK2, BNC2, AHDC1, SMARCA4, CTTNBP2, ASAH2, BTBD3, CFAP144, RFX8, ZFHX3, CRYZL1, PHF8, TMEM26, MAN1A1, STK17A, ABI2, SESN1, FGF12, ROCK1, STAMBP, TCF4, ZBTB7C, RAB3IP,
HNRNPR, SLITRK6, CSMD3, HECW2, CSF1, PLIN2, PDHB, MYO6, FABP7, TNR, TCF7, RIPK4, CUX1, LRRTM4, SPATA16, UGT2B7, TIMP2, DRC5, STK32C, FKBP4, KBTBD11, GOPC, FZD7, MBTPS1, AP2A2,
LDHB, MCTP1, FBLN1, FANK1, IER2, WDR19, ADAMTS10, RB1, CWC22, RAD54L, UTP20, PCSK5, CYP39A1, EXOC2, YY1, CCT8L2, DAPL1, TCL1A, CASZ1, LETM1, AREG, SHROOM3, GABPB1, EIF3D, SNX7,
SH2B3, DLG1, CLDN5, KRTAP8-1, ELL2, PHF21B, TMEM17, TFB1M, CTH, OLFML2B, SLC17A6, AIFM2, SEMA6D, SLC4A10, GABRG1, KDM4C, HOOK1, TNFRSF10B, CST7, RIF1, SGPP1, ACOX2, WDR25, CIMIP2A, P2RY13,
ALDH2, BCL11B, GPR32, CASP12, KLHL13, NRBF2, COBL, GPN1, CALN1, LRP6, GATAD1, ZDHHC3, RBBP4, MEF2C, DGKD, TMEM126B, OSR2, SARDH, NBPF9, ZFPM1, NF1, EYA2, CRTAM, SLC6A17, SUDS3,
ANP32E, ECT2L, DAZAP2, CD226
